Compounds and their targets, Probes & Drugs
Organism: Homo sapiens

PD047006: PTAFR (antagonist; biochemical pActivity 6.2)
PD048021: PTAFR (antagonist; biochemical pActivity 6.2)
BEPAFANT: PTAFR (antagonist; biochemical pActivity 6.49)
BN50739: PTAFR (antagonist; biochemical pActivity 6.9)
PD047323: PTAFR (antagonist; biochemical pActivity 6.9)
PD050611: PTAFR (antagonist; biochemical pActivity 7.0)
PD050685: PTAFR (antagonist; biochemical pActivity 7.0)
PAF-AN-1: PTAFR (antagonist; biochemical pActivity 7.2)
L659989: PTAFR (antagonist; biochemical pActivity 7.8)
TULOPAFANT: PTAFR (antagonist; biochemical pActivity 7.96)
CV-6209: PTAFR (antagonist; biochemical pActivity 8.2)
RP-52770: PTAFR (antagonist; biochemical pActivity 8.3)
ISRAPAFANT: PTAFR (antagonist; biochemical pActivity 9.0)
ABT-491: PTAFR (antagonist; biochemical pActivity 9.2)
ABT-299: PTAFR (antagonist; biochemical pActivity 9.5)
MINOPAFANT: PTAFR (antagonist; drug target)
BB-823: PTAFR (biochemical pActivity 10.82)
BN-52022: PTAFR (biochemical pActivity 4.9)
SDZ-62-434: PTAFR (biochemical pActivity 5.12)
GALGRAVIN: PTAFR (biochemical pActivity 5.35)
PD243294: PTAFR (biochemical pActivity 5.39)
PD218165: PTAFR (biochemical pActivity 5.58)
CL-184005: PTAFR (biochemical pActivity 6.27)
L-652731: PTAFR (biochemical pActivity 6.4)
L-652731: PTAFR (biochemical pActivity 6.62)
KADSURENONE: PTAFR (biochemical pActivity 6.64)
CMI 206: PTAFR (biochemical pActivity 6.68); ALOX5 (cellular pActivity 6.34)
KADSURENONE: PTAFR (biochemical pActivity 6.76); PTGS1 (biochemical pActivity 4.59)
SRI 63-441: PTAFR (biochemical pActivity 6.89)
MK-287: PTAFR (biochemical pActivity 7.09)
TULOPAFANT: PTAFR (biochemical pActivity 7.14)
UR-12519: PTAFR (biochemical pActivity 7.39)
RO 240238: PTAFR (biochemical pActivity 7.4)
UR-12460: PTAFR (biochemical pActivity 7.4)
RO 19-3704: PTAFR (biochemical pActivity 7.59)
CP-96486: PTAFR (biochemical pActivity 7.62); CYSLTR1 (biochemical pActivity 7.7)
RO-24-4736: PTAFR (biochemical pActivity 7.89)
UR-11353: PTAFR (biochemical pActivity 7.92)
CMI-392: PTAFR (biochemical pActivity 8.0); ALOX5 (cellular pActivity 7.0)
UK-74505: PTAFR (biochemical pActivity 8.1); CACNA1D (biochemical pActivity 5.18)
